Organism: Homo sapiens
Source: miEAA, miRPathDB Reactome mature

microRNAs (61):
hsa-miR-34b-5p hsa-miR-4766-5p hsa-miR-34c-5p hsa-miR-6822-3p hsa-miR-17-5p hsa-miR-6745 hsa-miR-622 hsa-miR-1238-5p hsa-miR-4507 hsa-miR-193a-5p hsa-miR-8057 hsa-miR-6766-5p hsa-miR-6841-5p hsa-miR-629-5p hsa-miR-146a-3p hsa-miR-296-3p hsa-miR-138-5p hsa-miR-1293 hsa-miR-320b hsa-miR-378a-3p hsa-miR-760 hsa-miR-429 hsa-miR-34b-3p hsa-let-7d-5p hsa-miR-106a-5p
hsa-miR-208b-3p hsa-miR-6756-5p hsa-miR-27a-3p hsa-miR-6793-5p hsa-miR-6839-3p hsa-miR-9-5p hsa-miR-6748-5p hsa-miR-423-3p hsa-miR-5004-3p hsa-miR-574-3p hsa-miR-3940-5p hsa-miR-1276 hsa-miR-654-3p hsa-miR-33b-5p hsa-miR-200a-3p hsa-miR-5693 hsa-miR-652-3p hsa-miR-423-5p hsa-miR-1306-3p hsa-miR-6802-5p hsa-miR-363-5p hsa-miR-6759-5p hsa-miR-34a-5p hsa-miR-223-3p hsa-miR-6850-3p
hsa-miR-8078 hsa-miR-145-5p hsa-miR-4758-5p hsa-miR-155-5p hsa-miR-4483 hsa-miR-133a-5p hsa-miR-3935 hsa-miR-451a hsa-miR-615-3p hsa-miR-208a-3p hsa-miR-98-5p

microRNA set: Transcriptional regulation of granulopoiesis
